Organism: Homo sapiens
Source: Harmonizome dataset HMDB Metabolites of Enzymes
Set type: metabolite
Association: protein-metabolite associations by manual literature curation
Measurement: association by literature curation

Genes (34):
- LIPG (lipase G, endothelial type)
- DGAT1 (diacylglycerol O-acyltransferase 1)
- MGLL (monoglyceride lipase)
- APOA4 (apolipoprotein A4)
- PNLIPRP2 (pancreatic lipase related protein 2 (gene/pseudogene))
- DGAT2 (diacylglycerol O-acyltransferase 2)
- LIPF (lipase F, gastric type)
- LIPC (lipase C, hepatic type)
- CPT2 (carnitine palmitoyltransferase 2)
- CEL (carboxyl ester lipase)
- MOGAT3 (monoacylglycerol O-acyltransferase 3)
- CPT1B (carnitine palmitoyltransferase 1B)
- PNLIP (pancreatic lipase)
- MTTP (microsomal triglyceride transfer protein)
- CPT1A (carnitine palmitoyltransferase 1A)
- CETP (cholesteryl ester transfer protein)
- LIPA (lipase A, lysosomal acid type)
- LPL (lipoprotein lipase)
- MOGAT1 (monoacylglycerol O-acyltransferase 1)
- P4HB (prolyl 4-hydroxylase subunit beta)
- PLB1 (phospholipase B1)
- PNLIPRP1 (pancreatic lipase related protein 1)
- APOA5 (apolipoprotein A5)
- APOE (apolipoprotein E)
- APOA1 (apolipoprotein A1)
- APOC3 (apolipoprotein C3)
- APOB (apolipoprotein B)
- LIPE (lipase E, hormone sensitive type)
- SLC27A1 (solute carrier family 27 member 1)
- MOGAT2 (monoacylglycerol O-acyltransferase 2)
- CES1 (carboxylesterase 1)
- PNPLA4 (patatin like domain 4, phospholipase and triacylglycerol lipase)
- PNPLA3 (patatin like domain 3, 1-acylglycerol-3-phosphate O-acyltransferase)
- CD36 (CD36 molecule (CD36 blood group))

Gene set: TG(14:0/22:2(13Z,16Z)/20:3n6)
Link: http://www.hmdb.ca/metabolites/HMDB42679
